Organism: Homo sapiens
Source: Alliance of Genome Resources disease annotations
Evidence codes: IAGP association of genotype and phenotype; IEA electronic annotation

Associated genes (4):
- FGD1 (FYVE, RhoGEF and PH domain containing 1): implicated via orthology, IEA based on exc-5 (Cel)
- FGD3 (FYVE, RhoGEF and PH domain containing 3): implicated via orthology, IEA based on exc-5 (Cel)
- FGD2 (FYVE, RhoGEF and PH domain containing 2): implicated via orthology, IEA based on exc-5 (Cel)
- FGD4 (FYVE, RhoGEF and PH domain containing 4): implicated, IAGP | implicated via orthology, IEA based on Fgd4 (Mmu), exc-5 (Cel)

Disease: Charcot-Marie-Tooth disease type 4H
A Charcot-Marie-Tooth disease type 4 that has material basis in mutations in the gene encoding frabin (FGD4).
Identifier: DOID:0110192
Synonyms: Charcot-Marie-Tooth disease, autosomal recessive, type 4H; Charcot-Marie-Tooth disease, demyelinating, autosomal recessive, type 4H; Charcot-Marie-Tooth disease, demyelinating, type 4H; Charcot-Marie-Tooth neuropathy, type 4H; CMT4H; FGD4-RELATED CONDITION
Parent terms: is a Charcot-Marie-Tooth disease type 4; is a autosomal recessive disease
